sympathetic neuron axon guidance
Sus scrofa, Gene Ontology annotations

The chemotaxis process that directs the migration of a sympathetic neuron axon growth cone to a specific target site in response to a combination of attractive and repulsive cues.

Identifier: GO:0097492
Synonyms: sympathetic neuron axon pathfinding
Parent terms: is a axon guidance
Aspect: biological process
Evidence codes: IEA electronic annotation

Genes annotated directly: involved in, IEA (4):
- EDNRA (endothelin receptor type A)
- EDN1 (endothelin 1)
- ECE1 (endothelin converting enzyme 1)
- PLXNA4 (plexin A4)
